Organism: Homo sapiens
Source: ChEA3 tissue library, cervix
Content: genes co-expressed with the factor in samples of this tissue

Co-expressed genes (300):
TXNDC16, RP11-341D18.5, ZNF503, COL4A4, EGLN1, KCTD12, SESN3, HTR2C, RP1-290F12.3, FBXL3, SC5D, GALNT1, GGT4P, PLAGL1, NXPH2, INSM1, DYNLT3, DPY19L2P4, TBX15, FRAS1, RP11-439M15.1, P4HA1, PELI2, RP11-258C19.4, GOLIM4,
SLC44A5, ADGRL2, KHDRBS3, ARMCX2, IGFL1P1, NELL2, HS2ST1, SLCO1B1, HS6ST3, AC009963.3, USP12, RP1-85D24.3, COL4A3, GGT7, RP11-454L9.2, LSS, CNR1, SHISA3, FEM1C, ITGA11, LNPK, ATXN10, PGRMC2, CDH2, CH17-8C20.4,
ARB2A, LEPR, PABPC4L, PHACTR2, GNAI1, RP1-206D15.5, RP11-144O23.8, FADS2, PRUNE2, CAST, SMARCA2, PDLIM5, SECISBP2L, SERPINI1, NKAIN2, YAP1P1, DLX5, C5orf46, PPP1R12A, PLCXD3, OXSR1, TUB, STK38L, GRM8, IGSF10,
RP11-1267H10.2, BMF, ACSL4, EDIL3, TSHZ1, CHST8, PTX4, PROC, EN1, IDI1, SV2A, SEMA3C, DIPK2A, INSIG1, CTD-2015B23.2, SASH1, RUNDC3B, FBXO32, HMX2, CCDC47, CCDC112, PITX2, HSPA8P4, PLOD2, FZD1,
TMEM59, C1orf21, HTRA1, NEK7, NDUFB1P2, BNIP3L, TAS2R10, ADSS2, RP11-382A18.3, GLI3, EPHA3, WNT5A, KAT2B, MRAP2, ERGIC2, PIGK, SRP9, ZC4H2, MEGF9, CERK, ADAM17, SDC2, SLAIN1, SAMTOR, POLR2KP1,
WWP1, SLC35D3, CDH12P2, AC013264.1, SLC1A1, CCDC185, MAN1A2, BTBD1, ADAMTS3, TSSK5P, SPINK6, PDS5B, RP11-574M7.1, RNF145, GALNT13, MBD2, CACNA2D1, DMRTA1, TMEM50A, ROBO2, DYRK3, DPY19L2, IKBKGP1, ARL5A, LPGAT1,
BPNT2, CLCN3, TMEFF2, AL138706.1, ZC2HC1A, MFAP2, BRCC3, SPART, SLC10A4, EID1, RPS27P16, AP1AR, FAM133A, LOX, DSTNP1, ASPH, MEIS3P1, RP11-490K7.4, CDK14, SHISAL1, TMEM74, ATP6V1G1P7, AC090094.1, RAB2A, RP11-527L4.9,
RP11-411B10.4, SLC36A4, CTBP2P4, AP1S2, UACA, KIAA1143, C6, PCDHAC2, LHX9, MACO1, IER3IP1, CREBL2, CTC-295J13.3, AC087350.1, MTATP6P21, APPL1, RP11-347H15.3, TP53BP2, NKAIN3, TRIM34, SYNJ2, SPRED1, PDK3, LIPI, LYSMD3,
STX8P1, COL3A1, PRKAR1A, RP11-87O11.1, HMX3, BX842568.4, GAREM1, SNX4, CEP170, DPYSL3, YTHDC1, RP11-434D2.10, PRRC1, TSPAN3, WDR48, OXR1, BLTP3B, RNF11, CD164, RSF1, INSIG2, CA12, ONECUT2, GBE1, SLC25A46,
UPRT, MSRB3, CBLB, TNFRSF19, EDEM3, TRAM1, AKR1C4, RPL7, RRAGC, NKX3-2, ERBIN, MIER1, ACKR3, RPS6KA2, LAMA4, BRK1, PPP1R3C, RP11-326L17.1, RP11-599B13.6, SLC9A6, KLF12, RLF, RP11-184I16.3, RP11-255H23.5, NMU,
ADRA2A, ERVV-2, DPY19L1, TCEAL1, HNRNPKP5, SLC2A12, MAP7D2, SLC9A2, GNG12, FAM20B, GLIS1, ITGAV, ANKRA2, UBA3, MSMO1, ZBTB1, PHF6, ITGB1, MTDH, KMT2E, HNRNPH2, ANXA10, GOLPH3, SLC16A9, AUTS2,
NAB1, AGTR1, CTC-451A6.5, PPP4R2, GULP1, RAP2A, IFT74, COX4I1P2, RP11-712B9.6, GPX7, KCNT2, CACNA2D3, ATP1B1, ANKIB1, RP11-686D22.10, PPP1CB, SESTD1, FKBP14, ARHGAP42, ROCK2, PALS2, LMAN1, SCT, ARHGAP12, RP11-302K17.4

Transcription factor: MEF2A (myocyte enhancer factor 2A)
